Organism: Escherichia coli K-12
Source: Gene Ontology annotations
Aspect: biological process
Evidence codes: IDA direct assay

Genes annotated directly (1):
- cobB (CobB-S;protein-lysine deacetylase/desuccinylase/lipoamidase): acts upstream of or within, IDA PMID:24176774

GO term: peptidyl-lysine desuccinylation
The removal of a succinyl group (CO-CH2-CH2-CO) from a succinylated lysine residue in a peptide or protein.
Identifier: GO:0036049
Parent terms: is a peptidyl-lysine modification; is a protein desuccinylation
